Organism: Canis lupus familiaris
Source: Gene Ontology annotations
Aspect: biological process
Evidence codes: IEA electronic annotation

Genes annotated directly (1):
- NPR2 (natriuretic peptide receptor 2): involved in, IEA

Further genes annotated to more specific terms (5):
- STC1 (stanniocalcin 1)
- SOX9 (SRY-box transcription factor 9)
- ATF2 (activating transcription factor 2)
- CER1 (cerberus 1, DAN family BMP antagonist)
- NPPC (natriuretic peptide C)

GO term: growth plate cartilage development
The process whose specific outcome is the progression of the cartilage that will provide a scaffold for mineralization of endochondral bones as they elongate or grow.
Identifier: GO:0003417
Parent terms: is a cartilage development involved in endochondral bone morphogenesis; is a connective tissue development; part of endochondral bone growth
Child terms with annotated genes: growth plate cartilage chondrocyte differentiation (3); growth plate cartilage chondrocyte proliferation (3); growth plate cartilage morphogenesis (1)
